regulation of isopentenyl diphosphate biosynthetic process, methylerythritol phosphate pathway
Arabidopsis thaliana, Gene Ontology annotations

Any process that modulates the frequency, rate or extent of the chemical reactions and pathways resulting in the formation of isopentenyl diphosphate produced via the methylerythritol (MEP) pathway (mevalonate-independent).

Identifier: GO:0010322
Synonyms: regulation of isopentenyl diphosphate biosynthetic process, methylerythritol 4-phosphate pathway; regulation of isopentenyl diphosphate biosynthetic process, mevalonate-independent pathway
Parent terms: is a regulation of phospholipid biosynthetic process
Regulates: regulates isopentenyl diphosphate biosynthetic process, methylerythritol phosphate pathway
Child terms with annotated genes: negative regulation of isopentenyl diphosphate biosynthetic process, methylerythritol phosphate pathway (1)
Aspect: biological process
Evidence codes: IMP mutant phenotype

Genes annotated directly (2):
- NOA1 (P-loop containing nucleoside triphosphate hydrolases superfamily protein): acts upstream of or within, IMP PMID:18469163
- J20 (DNAJ-like 20): acts upstream of or within, IMP PMID:24104567

Further genes annotated to more specific terms (1):
RIF10
